Organism: Rattus norvegicus
Source: Rat Genome Database Pathway Ontology annotations
Evidence codes: ISO sequence orthology

Genes annotated directly (12):
- Bag1 (BAG cochaperone 1): ISO PMID:25724482
- Ctsb (cathepsin B): ISO PMID:24323530
- Ctsd (cathepsin D): ISO PMID:24323530; ISO PMID:25766616
- Ctsl (cathepsin L): ISO PMID:24323530
- Dnajb1 (DnaJ heat shock protein family (Hsp40) member B1): ISO PMID:25724482
- Eef1a1 (eukaryotic translation elongation factor 1 alpha 1): ISO PMID:24281265; ISO PMID:25724482
- Gfap (glial fibrillary acidic protein): ISO PMID:24281265; ISO PMID:25724482
- Hsp90aa1 (heat shock protein 90 alpha family class A member 1): ISO PMID:25724482
- Hspa8 (heat shock protein family A (Hsp70) member 8): ISO PMID:24281265; ISO PMID:25724482
- Lamp2 (lysosome associated membrane protein 2): ISO PMID:24281265; ISO PMID:25724482
- St13 (ST13, Hsp70 interacting protein): ISO PMID:25724482
- Stip1 (stress-induced phosphoprotein 1): ISO PMID:25724482

Pathway: chaperone mediated autophagy pathway
Chaperone-mediated autophagy is a specific and selective pathway whereby chaperone complexes recognize substrates bearing a recognition sequence forming a chaperone/substrate complex recognized by translocators.
Identifier: PW:0002401
Parent terms: is a cellular autophagy pathway
